PMC7264916 F1
Homo sapiens, Enrichr library PFOCR Pathways 2023

Study: PMC7264916
Set type: genes read from a pathway figure of a published paper
Resource: https://pfocr.wikipathways.org/

Genes (19):
- BMP10 (bone morphogenetic protein 10)
- BRAF (B-Raf proto-oncogene, serine/threonine kinase)
- ENG (endoglin)
- EPHB4 (EPH receptor B4)
- GNA11 (G protein subunit alpha 11)
- GNA14 (G protein subunit alpha 14)
- GNAQ (G protein subunit alpha q)
- HRAS (HRas proto-oncogene, GTPase)
- KRAS (KRas proto-oncogene, GTPase)
- MAP2K1 (mitogen-activated protein kinase kinase 1)
- MTOR (mechanistic target of rapamycin kinase)
- NRAS (NRAS proto-oncogene, GTPase)
- PDCD10 (programmed cell death 10)
- PDGFRB (platelet derived growth factor receptor beta)
- PIK3CA (phosphatidylinositol-4,5-bisphosphate 3-kinase catalytic subunit alpha)
- PTEN (phosphatase and tensin homolog)
- RASA1 (RAS p21 protein activator 1)
- SMAD1 (SMAD family member 1)
- SMAD5 (SMAD family member 5)
